# positive regulation of T cell mediated cytotoxicity directed against tumor cell target

Organism: Homo sapiens
Source: Gene Ontology annotations
Aspect: biological process
Evidence codes: IDA direct assay

Any process that activates or increases the frequency, rate, or extent of T cell mediated cytotoxicity directed against a tumor cell target.

Genes annotated directly (2):
- MR1 (major histocompatibility complex, class I-related): involved in, IDA PMID:31959982
- SLC22A13 (solute carrier family 22 member 13): involved in, IDA PMID:19282870

Identifier: GO:0002854
Synonyms: up regulation of T cell mediated cytotoxicity directed against tumor cell target; up-regulation of T cell mediated cytotoxicity directed against tumor cell target; upregulation of T cell mediated cytotoxicity directed against tumor cell target
Parent terms: is a positive regulation of T cell mediated cytotoxicity; is a positive regulation of T cell mediated immune response to tumor cell; is a regulation of T cell mediated cytotoxicity directed against tumor cell target
Regulates: positively regulates T cell mediated cytotoxicity directed against tumor cell target
